Organism: Homo sapiens
Source: miEAA, miRWalk GO mature

microRNAs (15):
hsa-miR-1-3p, hsa-miR-101-3p, hsa-miR-106b-5p, hsa-miR-124-3p, hsa-miR-128-3p, hsa-miR-149-5p, hsa-miR-16-5p, hsa-miR-26b-5p, hsa-miR-331-3p, hsa-miR-375-3p, hsa-miR-378a-3p, hsa-miR-484, hsa-miR-615-3p, hsa-miR-7-5p, hsa-miR-877-5p

microRNA set: GO0004143 diacylglycerol kinase activity
